PD182293
Homo sapiens, Probes & Drugs

Targets (4):
- CA1 (carbonic anhydrase 1): biochemical pActivity 5.95
- CA2 (carbonic anhydrase 2): biochemical pActivity 6.95
- CA5A (carbonic anhydrase 5A): biochemical pActivity 6.82
- CA9 (carbonic anhydrase 9): biochemical pActivity 5.62
